Cell type: Lymphoid-primed multipotent progenitor cell(LMPP), Undefined
Species: Mus musculus
Database: CellMarker 2.0
Cell Ontology: CL:0000936
Tissue: Undefined
Condition: normal

Marker genes (5):
- Ly6a (lymphocyte antigen 6 family member A): reported as Sca-1; company (PMID )
- Il7r (interleukin 7 receptor): reported as CD127; company (PMID )
- Kit (Kit proto-oncogene receptor tyrosine kinase): reported as CD117; company (PMID )
- Cd34 (CD34 antigen): company (PMID )
- Flt3 (FMS-like tyrosine kinase 3): reported as CD135; company (PMID )
